# regulation of DNA repair (GO:0006282)

Organism: Mus musculus
Source: miEAA, GO Annotations indirect mature

microRNAs (70):
mmu-let-7b-5p, mmu-miR-1187, mmu-miR-1192, mmu-miR-1195, mmu-miR-1198-5p, mmu-miR-1199-5p, mmu-miR-125b-5p, mmu-miR-149-5p, mmu-miR-15a-5p, mmu-miR-17-5p, mmu-miR-1896, mmu-miR-190a-5p, mmu-miR-1933-5p, mmu-miR-1954, mmu-miR-1970, mmu-miR-19b-3p, mmu-miR-1a-3p, mmu-miR-21a-5p, mmu-miR-22-3p, mmu-miR-223-3p, mmu-miR-26a-5p, mmu-miR-298-5p, mmu-miR-29c-3p, mmu-miR-301b-3p, mmu-miR-3089-5p,
mmu-miR-3093-5p, mmu-miR-3102-3p, mmu-miR-326-3p, mmu-miR-329-3p, mmu-miR-330-5p, mmu-miR-335-3p, mmu-miR-340-5p, mmu-miR-342-3p, mmu-miR-3473c, mmu-miR-34a-5p, mmu-miR-362-3p, mmu-miR-375-3p, mmu-miR-377-3p, mmu-miR-3965, mmu-miR-425-5p, mmu-miR-433-3p, mmu-miR-466a-5p, mmu-miR-466d-5p, mmu-miR-466e-5p, mmu-miR-466f-3p, mmu-miR-466g, mmu-miR-466i-3p, mmu-miR-466i-5p, mmu-miR-466k, mmu-miR-466l-5p,
mmu-miR-466m-3p, mmu-miR-466o-3p, mmu-miR-466p-5p, mmu-miR-466q, mmu-miR-467f, mmu-miR-495-3p, mmu-miR-5106, mmu-miR-511-3p, mmu-miR-511-5p, mmu-miR-5135, mmu-miR-532-5p, mmu-miR-599, mmu-miR-665-3p, mmu-miR-669c-3p, mmu-miR-692, mmu-miR-706, mmu-miR-709, mmu-miR-7b-5p, mmu-miR-804, mmu-miR-883a-5p
